H3K27me3 modified histone binding (GO:0061628)
Mus musculus, miEAA, GO Annotations indirect mature

microRNAs (15):
mmu-miR-129-1-3p, mmu-miR-129-2-3p, mmu-miR-190a-5p, mmu-miR-3064-5p, mmu-miR-3085-3p, mmu-miR-3087-3p, mmu-miR-3093-5p, mmu-miR-3102-3p, mmu-miR-3110-5p, mmu-miR-3470b, mmu-miR-3474, mmu-miR-466f-3p, mmu-miR-466m-3p, mmu-miR-466o-3p, mmu-miR-5125
